Organism: Macaca mulatta
Source: Gene Ontology annotations
Aspect: cellular component
Evidence codes: IBA biological aspect of ancestor; IEA electronic annotation

Genes annotated directly (4):
- ELOF1: part of, IBA
- F6TR90: part of, IBA
- MLLT1 (MLLT1 super elongation complex subunit): part of, IEA; IBA
- SUPT6H: part of, IBA

Genes annotated directly: part of, IEA (11):
- AFF1
- AFF4
- CDK9 (cyclin dependent kinase 9)
- ELP2 (elongator acetyltransferase complex subunit 2)
- ELP4 (elongator acetyltransferase complex subunit 4)
- ERCC6 (ERCC excision repair 6, chromatin remodeling factor)
- ICE2 (interactor of little elongation complex ELL subunit 2)
- NUFIP1 (nuclear FMR1 interacting protein 1)
- SUPT16H (SPT16 homolog, facilitates chromatin remodeling subunit)
- WHR1 (winged helix repair factor 1)
- ZC3H8 (zinc finger CCCH-type containing 8)

Genes annotated directly: part of, IBA; IEA (7):
EAF2, EAF1, ELL2, ICE1, MLLT3, ELL, ELL3

Further genes annotated to more specific terms (30):
RB1, SUPT4H1, AFF3, NELFCD, RTF1, MMS22L, SNW1, PEX2, SSRP1, LOC106994494, F6XRN0, LEO1, ELOB, CDK12, TONSL, NELFE, CCNK, SKIC8, CDC73, CCNT2, EPOP, PAF1, SUPT5H, CCNT1, CTR9,
ELOC, NELFB, NELFA, ELOA, CDK13

GO term: transcription elongation factor complex
Any protein complex that interacts with RNA polymerase II to increase (positive transcription elongation factor) or reduce (negative transcription elongation factor) the rate of transcription elongation.
Identifier: GO:0008023
Parent terms: is a nuclear protein-containing complex; part of nucleoplasm
Child terms with annotated genes: cyclin/CDK positive transcription elongation factor complex (8); Cdc73/Paf1 complex (7); NELF complex (4); DSIF complex (2); super elongation complex (5); FACT complex (4); elongin complex (6)
